Structure: foot bone
Species: Mus musculus
Database: Alliance of Genome Resources curated wild-type expression
Identifier: EMAPA:35354
Parent terms: is a hindlimb bone; part of foot
Child terms with annotated genes: tarsal bone (11); metatarsus (152); hindlimb phalanx (177)
Aspect: anatomical structure

Genes expressed here (1):
- Sparcl1 (SPARC-like 1): (TS26, RNA in situ) PMID:9199668

Further genes annotated to more specific terms (249):
2310057M21Rik, Abtb2, Acan, Acot6, Adam32, Adamtsl2, Ank, Aqp1, Asb4, Bcl9l, Bmp3, Bmp5, Bmp7, Brpf3, Btbd3, Caly, Camkv, Ccn2, Cdh13, Cdkl4, Cebpz, Cenps, Chad, Chrd, Chrdl1,
Chst15, Cit, Clca3a1, Clcn2, Cldn11, Cmtm5, Col10a1, Col15a1, Col19a1, Col24a1, Col27a1, Col2a1, Col4a6, Col9a1, Copb1, Corin, Cpm, Creb5, Crispld1, Crygd, Cspg4, Cthrc1, Ctsk, Cytl1, Daam2,
Dbx2, Dip2a, Dipk2a, Disp1, E330013P04Rik, Ecm1, Efnb1, Egfr, Eme1, Emp3, Emx2, Enpp2, Epb41l1, Epha7, Erg, Esr1, Esx1, Extl1, Fam91a1, Fat3, Fbln2, Fgfrl1, Fibin, Fkbp9, Flnb,
Fmod, Fn1, Fosb, Fosl2, Foxc2, Foxf2, Foxp1, Foxp2, Foxq1, Fry, Fsd2, Fzd9, Gale, Gdf10, Gdf5, Gli1, Gli3, Gm5648, Grin2a, Grin3a, Gstt3, H2-T22, Hand2, Haus4, Hes1,
Hip1r, Hmga2, Hoxa11, Hoxa13, Hoxd13, Hs3st1, Hs3st3a1, Hs6st2, Hsd17b4, Htra1, Ier5l, Ihh, Irx1, Irx2, Ism1, Itgb8, Itpr3, Jdp2, Jun, Kcnmb1, Kcnmb4, Klf2, Klk7, Lars1, Lmbrd2,
Loxl3, Lpar4, Lrrtm1, Mapk8ip2, Marchf2, Matn3, Mef2c, Mettl22, Mia, Mir140, Mir292, Mir300, Mir34b, Mir350, Mir434, Mir485, Mir499, Mir501, Mir671, Mir700, Mir770, Mllt3, Mmp13, Mmp9, Mn1,
Mtss2, Mycl, Nans, Ncmap, Ndrg2, Ndufb11b, Nexmif, Nog, Nr2f2, Olfml2b, Osr1, P3h4, P4ha3, Pamr1, Papss2, Pcdh11x, Pcsk6, Pdzrn4, Pebp4, Peli2, Phf14, Plcd1, Plcg2, Plekhb1, Por,
Pou3f3, Prickle1, Prrx1, Ptch1, Pth1r, Pthlh, Ptp4a1, Rab11fip4, Rarg, Rimklb, Robo1, Rspry1, Runx1, Runx2, Runx3, Scn5a, Scrg1, Scx, Sdc4, Serinc5, Serpine2, Slc10a7, Slc26a2, Slc27a1, Slc29a1,
Slc35e3, Slc38a2, Slc44a1, Slc7a3, Smo, Smoc1, Sorbs2, Sox4, Sox8, Sox9, Spmip6, Spp1, Ss18l2, Stard3nl, Stat3, Stc1, Sult1c2, Supt16, Tagln2, Tcam1, Tcf7l2, Tex48, Tff3, Tgfbi, Thbd,
Thsd4, Timp1, Tle2, Tmem50b, Tnmd, Tob1, Tox, Trmt10c, Trps1, Trpv4, Uhrf1, Unc5a, Vegfa, Wnk4, Wscd2, Wwp2, Zc3h18, Zc3h7a, Zeb2, Zfhx3, Zfp469, Zfp521, Zim1, Zscan26
